Organism: Homo sapiens
Source: DSigDB
Evidence: PubChem bioassay activity

Targets (3):
- NR3C1 (nuclear receptor subfamily 3 group C member 1)
- NFE2L2 (NFE2 like bZIP transcription factor 2): Potency 13.6854 uM; Potency 24.3365 uM; Ratio Potency (uM) 24.3365 uM
- CYP19A1 (cytochrome P450 family 19 subfamily A member 1)

Compound: fumagillin
